Gene list: Gait Ataxia
Species: Homo sapiens
Database: Harmonizome dataset CTD Gene-Disease Associations
Description: A type of ataxia characterized by the impairment of the ability to coordinate the movements required for normal walking. Gait ataxia is characteirzed by a wide-based staggering gait with a tendency to fall. (Human Phenotype Ontology, HP_0002066)
Link: http://ctdbase.org/detail.go?type=disease&acc=MESH:D020234
Set type: disease
Association: gene-disease associations by manual literature curation
Measurement: association by literature curation

Genes (13):
CYP3A4 CASP3 KCNH2 ABCC1 ABCB1 ABCC2 ABCC3 BCL2 CYP1A2 CDKN1A S100A8 CYP2C9 NR1I2
